Organism: Homo sapiens
Source: singleCellBase
Tissue: Embryonic stem cells

Markers, PMID 30639214 (4):
EOMES, LHX9, NHLH1, TBR1

Cell type: Cajal-Retzius cells, Embryonic stem cells
Subtypes: Early-forming cajal-retzius
Papers: Structurally Conserved Primate LncRNAs Are Transiently Expressed during Human Cortical Differentiation and Influence Cell-Type-Specific Genes
